GO term: negative regulation of mitotic cell cycle
Species: Sus scrofa
Database: Gene Ontology annotations
Description: Any process that stops, prevents or reduces the rate or extent of progression through the mitotic cell cycle.
Identifier: GO:0045930
Synonyms: down regulation of progression through mitotic cell cycle; down-regulation of progression through mitotic cell cycle; downregulation of progression through mitotic cell cycle; negative regulation of mitotic cell cycle progression; negative regulation of progression through mitotic cell cycle
Parent terms: is a regulation of mitotic cell cycle; is a negative regulation of cell cycle
Regulates: negatively regulates mitotic cell cycle
Child terms with annotated genes: mitotic cell cycle checkpoint signaling (80); negative regulation of mitotic nuclear division (27); negative regulation of mitotic cell cycle, embryonic (2); cell cycle switching, mitotic to meiotic cell cycle (1); negative regulation of mitotic cell cycle phase transition (98); negative regulation of mitotic cell cycle DNA replication (1)
Aspect: biological process
Evidence codes: IBA biological aspect of ancestor; IEA electronic annotation

Genes annotated directly (3):
- BRINP1 (BMP/retinoic acid inducible neural specific 1): involved in, IEA; IBA
- BRINP2 (BMP/retinoic acid inducible neural specific 2): involved in, IEA; IBA
- BRINP3 (BMP/retinoic acid inducible neural specific 3): involved in, IEA; IBA

Genes annotated directly: involved in, IEA (8):
- HECA (hdc homolog, cell cycle regulator)
- GAS1 (growth arrest specific 1)
- TNF (tumor necrosis factor)
- TRIM35 (tripartite motif containing 35)
- SCRIB (scribble planar cell polarity protein)
- PTPN3 (protein tyrosine phosphatase non-receptor type 3)
- ANGEL2 (angel homolog 2)
- FOXC1 (forkhead box C1)

Further genes annotated to more specific terms (118):
ABRAXAS1, APC, ATF2, ATM, ATR, AURKB, AVEN, BABAM1, BABAM2, BIRC5, BLM, BMP7, BRCA1, BRCC3, BRD7, BRSK1, BUB1, BUB1B, BUB3, CCL2, CCND1, CDC73, CDK2AP2, CDKN1A, CDKN1C,
CDKN2D, CHEK1, CHEK2, CHFR, CLSPN, CTNNB1, DACT1, DCUN1D3, DONSON, DTL, E2F7, EME1, EME2, ETAA1, FANCD2, FBXO31, FBXO5, FOXN3, FZD3, FZR1, GMNN, GPNMB, GPR132, GTPBP4, HASPIN,
HEXIM2, HUS1, IER3, IK, INHBA, INTS3, KANK2, KLHL22, MAD1L1, MAD2L1, MBTPS1, MEIOC, MIIP, MRE11, MRNIP, MUS81, MYO16, NABP1, NABP2, NAE1, NBN, NEK11, NME6, NOP53, PABIR1,
PDIK1L, PKMYT1, PLK1, PLK3, PRKDC, PRODH2, RAD21, RAD9A, RAD9B, RB1, RBL1, RBL2, RFWD3, RGCC, RINT1, RPS27L, SDE2, SPDL1, STK35, TAOK1, TAOK2, TAOK3, TEX14, TICRR, TIMELESS,
TIPIN, TOM1L1, TOM1L2, TOPBP1, TRIM39, TRIP13, TSNAX, UIMC1, USP44, VPS4A, WAC, WEE1, ZFYVE19, ZNF207, ZNF830, ZW10, ZWILCH, ZWINT
